# Blastomycosis

Organism: Homo sapiens
Source: Enrichr library Rare Diseases AutoRIF Gene Lists
Set type: genes associated with a disease
Resource: https://amp.pharm.mssm.edu/geneshot/

Genes (88):
ABO, AKT1, ALB, APC, ARC, ARF6, BAD, BCR, BOLL, C3, C6, CARD9, CCL2, CCL20, CCR6, CD14, CD28, CD4, CD40, CD47, CD52, CFP, CLEC4D, COCH, CPM,
CSF3R, CXCL1, CXCL2, CXCR3, CYP3A4, CYP3A5, DMD, EGF, ERAS, FST, GATA2, GGT5, HNF1A, HOMEZ, HP, IL10, IL17C, IL1R1, ITCH, KIN, KIT, KL, KLHL27, KLRG1, KY,
LAT, LEPR, MAK, MAL, MARS1, MED1, MIF, MIP, MMP9, MOS, MTOR, MX1, MYD88, NGF, NOS2, PARVA, PIP, POLE, POMC, POR, PRF1, PTH, RAG2, REN, SELL,
SHH, SLA2, SPR, STAR, TARS1, TAT, TCF7, TES, THBS1, TLR2, TNF, TUB, VDR
